GO term: cortisol dehydrogenase (NADP+) activity
Species: Canis lupus familiaris
Database: Gene Ontology annotations
Description: Catalysis of the reaction: cortisol + NADP+ = cortisone + NADPH + H+.
Identifier: GO:0102196
Parent terms: is a 11-beta-hydroxysteroid dehydrogenase (NADP+) activity
Aspect: molecular function
Evidence codes: IEA electronic annotation

Genes annotated directly (1):
- HSD11B1L (hydroxysteroid 11-beta dehydrogenase 1 like): enables, IEA
